orotate phosphoribosyltransferase activity
Canis lupus familiaris, Gene Ontology annotations

Catalysis of the reaction: orotidine 5'-phosphate + diphosphate = orotate + 5-phospho-alpha-D-ribose 1-diphosphate.

Identifier: GO:0004588
Parent terms: is a pentosyltransferase activity
Aspect: molecular function
Evidence codes: IBA biological aspect of ancestor; IEA electronic annotation

Genes annotated directly (1):
- UMPS (uridine monophosphate synthetase): enables, IEA; IBA
